Organism: Homo sapiens
Source: Enrichr library Human Gene Atlas
Set type: genes expressed above or below average in a tissue or tissue sample
Resource: http://biogps.org/downloads/

Genes (122):
VWDE, IL22RA1, PNLIPRP2, GNAS, PAK3, INS, VGF, ANGEL1, VAT1L, PNLIPRP1, RIN2, HSPA13, ELL2, NKX2-2, ERO1B, CEL, SIPA1L2, SST, REG1CP, TMED6, DNAJB9, STAT3, ANXA4, ABCC2, FAM3B,
ARRDC3, SPP1, MT1M, RPL29, PAPSS2, MUC6, GCG, REG3A, RPH3AL, IDO1, GP2, SPINK1, FOXA2, ENTPD3, REG1B, CPA2, CGN, FICD, CELA3A, PDK4, IAPP, MMP7, INSM1, TMED3, CHGA,
PPY, SERPINB7, CFC1, FNIP2, SCG5, DNAJC12, SCGN, ZNF622, SOD2, OR51S1, ADCYAP1, PDGFA, ATRN, APBB2, HNF1B, CPA1, OR2T10, CTRB2, LCN2, SIL1, PLA2G1B, CUZD1, CDC37L1, SLC4A4, TOM1L1,
SEZ6L, HILPDA, NR5A2, SERPINA3, DEFB1, PAX6, PCSK1, CHST8, PRSS3, SMPD1, SLC36A4, REG1A, PIGK, CFTR, SH3YL1, CRYBA2, STBD1, DEPP1, GOLT1A, KCTD14, KCNMB2, ANXA10, WNT4, ISL1, CELA3B,
RAB3B, RRAGD, KCNJ8, TMOD1, SLC30A8, SCGB2A1, EPB41L4B, VWA5A, ZNF710, VLDLR, CRP, GAD2, REG3G, LINC00339, PRSS2, PFKFB2, NEU1, SERPINI2, CLDN10, NCOA7, CPB1, RFX6

Gene list: PancreaticIslet
